microRNA set: Lyl1
Species: Mus musculus
Database: miEAA, NPInter mature

microRNAs (7):
mmu-miR-142a-3p, mmu-miR-24-1-5p, mmu-miR-5124b, mmu-miR-6361, mmu-miR-6369, mmu-miR-6410, mmu-miR-6413
